Gene set: Progression Of Non-Small Cell Lung Cancer
Species: Homo sapiens
Database: Harmonizome dataset DisGeNET Gene-Disease Associations
Link: https://www.disgenet.org/browser/0/1/0/C1737250
Set type: disease
Association: gene-disease associations curated from genetic association studies
Measurement: genetic association by data aggregation from genome-wide association and other genetic association studies

Genes (101):
ALCAM, ANKRD22, ANXA1, ARHGEF7, BCL2, BPIFA1, CASP3, CASS4, CBFA2T2, CBLL1, CCR7, CD274, CD300A, CDK14, CELF1, CHD5, CHPF, CHRNA4, CXCL13, CXCR5, CYP2C9, DAP, DCN, DKK1, E2F1,
EGF, EGFR, EPHA2, EPHB2, ESR1, ESR2, ETV4, FGF2, FGF9, FLOT1, FOXN1, GABPA, GOLPH3, HEPACAM, HIC1, HIF1A, HOPX, HOXA11, HOXB5, HSPA5, IFITM1, IGF1, IKBKB, IL10, IL12RB2,
IL6, IL6R, ILF2, KLF2, KLF4, LAMTOR5, LATS2, LILRB1, LIMD2, LONP1, MAPK1, MCOLN1, MDK, MDM2, MET, MMP19, MMP7, NFE2L2, NOX4, NTRK2, PCNA, PDK1, PGR, PHB1, PIK3R1,
PIK3R2, PIM1, PPP1R12C, PPP1R13B, PRH1, PRH2, PYCR1, RARA, RASSF1, RDM1, SACK1F, SIX4, SLC2A1, SMAD3, SMAD7, SOS2, TMPO, TOPORS, TP53, TSPAN7, UBE2C, VANGL1, WWOX, YY1, ZEB1,
ZSWIM5
